# GO0090191 negative regulation of branching involved in ureteric bud morphogenesis

Organism: Mus musculus
Source: miEAA, miRWalk GO mature

microRNAs (3):
- mmu-miR-106b-5p
- mmu-miR-17-5p
- mmu-miR-20a-5p
